# Pancreatic Ductal Carcinoma

Organism: Homo sapiens
Source: Enrichr library Elsevier Pathway Collection
Set type: genes taking part in a curated pathway
Resource: http://www.transgene.ru/disease-pathways/

Genes (117):
ADAM17, AKT1, APAF1, APC, APPL1, ARID1A, ATM, AXIN1, BAD, BAX, BCL2, BCL2L1, BRAF, BRCA1, BRCA2, CASP3, CASP9, CDK2, CDK4, CDK6, CDKN1A, CDKN1B, CDKN2A, CHEK2, CREB1,
CREBBP, CSNK1A1, CTNNB1, CYCS, DAXX, DLL1, DLL4, DVL1, E2F1, EGF, EGFR, EP300, ERBB2, ERBB3, ERBB4, FLT1, FLT4, FOS, FOXO1, FOXO3, GAB1, GRB2, GSK3B, HBEGF, HGF,
HRAS, IGF1, IGF1R, IGF2, INS, IRS1, JAG1, JAG2, JAK1, JAK2, JUN, KAT2A, KAT2B, KDR, KRAS, LEF1, LRP5, LRP6, MAP2K1, MAP2K2, MAP2K3, MAP2K4, MAP2K7, MAP3K5, MAPK1,
MAPK10, MAPK3, MAPK8, MAPK9, MDM2, MET, MLH1, MTOR, MYC, MYSM1, NOTCH1, NRG1, PALB2, PDPK1, PIK3CA, PIK3R1, PTEN, RB1, SHC1, SMAD2, SMAD3, SMAD4, SMARCA4, SOS1, SP1,
SRC, STAT3, STAT5A, STK11, TADA2A, TADA3, TCF4, TGFA, TGFB1, TGFB2, TGFB3, TGFBR1, TGFBR2, TP53, VEGFA, VEGFC, VEGFD
